Vertebrata
Gallus gallus, miEAA, MirGeneDB node family precursor

microRNAs (82):
gga-mir-148a gga-mir-199-1 gga-mir-1329 gga-mir-199-2 gga-mir-26a gga-mir-17 gga-mir-30a gga-mir-19a gga-mir-205a gga-mir-302b gga-mir-301a gga-mir-26a-2 gga-mir-302c gga-mir-454 gga-mir-30e gga-mir-146b gga-mir-204-2 gga-mir-205b gga-mir-1788 gga-mir-128-1 gga-mir-122-1 gga-mir-19b gga-mir-30b gga-mir-21 gga-mir-181b-1
gga-mir-138-2 gga-mir-146c gga-mir-302a gga-mir-24 gga-mir-142 gga-mir-106 gga-mir-221 gga-mir-211 gga-mir-301b gga-mir-143 gga-mir-144 gga-mir-101-2 gga-mir-212 gga-mir-128-2 gga-mir-222b gga-mir-551 gga-mir-122-2 gga-mir-451 gga-mir-130b gga-mir-181b-2 gga-mir-194 gga-mir-148b gga-mir-27b gga-mir-20a gga-mir-181a-2
gga-mir-138-1 gga-mir-145 gga-mir-338 gga-mir-146a gga-mir-181a-1 gga-mir-499 gga-mir-19b-2 gga-mir-155 gga-mir-132a gga-mir-30c-2 gga-mir-222a gga-mir-30c-1 gga-mir-456 gga-mir-204-1 gga-mir-130c gga-mir-218-1 gga-mir-18a gga-mir-223 gga-mir-202 gga-mir-147 gga-mir-455 gga-mir-215 gga-mir-101-1 gga-mir-20b gga-mir-203a
gga-mir-23b gga-mir-18b gga-mir-130a gga-mir-302d gga-mir-30d gga-mir-218-2 gga-mir-140
